PMC6330361-mmc3.xlsx-Th17 Vs Thp Unique Up At 72h-Proteins Detected As Differentially Expressed Between Th17 And Thp And Up-Regulated In Th17 When Compared To Thp At 72H Not Detected In 24H
Homo sapiens, Enrichr library Rummagene signatures

Study: PMC6330361
Set type: gene sets mined from supplementary tables of open-access papers
Resource: https://rummagene.com/

Labelled up (742):
PEX16 RPL23 RFC1 CCDC61 MX2 ZC3H7A CDC23 CNP PYCR3 APOBEC3G GOLPH3 HBS1L IFITM3 CC2D1A RPL7A PLSCR1 RINL IMPDH1 ACY1 ASCC3 PDCL3 FAH TREX1 TPX2 CCT7
CCT8 ENO2 ISG15 OLA1 KIF3A VTI1A DCAF8 RILPL2 UBFD1 PSPH EIF2AK2 FANCD2 MBOAT7 CYB5B FANCG IRF7 MTHFD1 NCAPG2 ZFP36L2 LSS EIF5 TMF1 RAB33A GLO1 SHCBP1
GDI2 CNTRL TRIP13 FBRS CHMP5 ADSS2 ACSS2 AHCYL2 PSMD14 PSMD4 RHEB FBXO6 SQOR XPO6 SPC24 PPP5C LSM12 EIF3B CAMK1 TMEM14B EIF3H PTPN1 EIF1AD RAB18 SRP54
CIAO2A NEDD4 SSRP1 CETN3 EIF3M RAB7A AP1S1 EIF6 DAPP1 CBS RPL17 LIN7C UBE2A OFD1 NAA30 LIMA1 UBE2L6 MVP EEF1E1 CEP43 CIP2A CLK1 NDC80 DUSP12 STX11
ARL3 HYPK RAB3GAP2 KANK3 COPB1 RNF126 FAM111A PIP4K2C ERI1 IFIT3 PLS3 VRK1 RFC5 CARS1 UBE3A CD55 FKBP8 CPM EIF3J EIF2B4 TMCO1 RACK1 TUBB BRAT1 HSPE1
NARS1 TNPO1 TUBGCP2 GOLGA5 ARG2 WRAP53 UQCC6 USP19 RWDD4 GMPS ARF6 NDUFAF7 PFDN5 PSMC3 GNPAT RPAP1 PTPRF TUBB6 NSRP1 DPH5 PSMD2 KIF5B FAM50A COPG2 OASL
LTN1 THUMPD3 NUDCD1 FOXRED1 PRRC2A NUSAP1 APOBEC3F RANGRF ALCAM ATPAF1 PGM3 SP140L PSMG1 IKBIP CCNA2 SETX IFIH1 TTC39B PFDN4 RTN3 TYMP MRPL46 MRPS12 VAPB SRGAP2
TMEM14C LACTB2 NAPG MAGED2 POU2F2 DOK1 VBP1 NUDCD3 DNAJC19 SUPT16H GMDS PSME3IP1 HELB GINS4 RPSA GNG5 ITGA5 RPSA2 STK3 DDA1 GOT1 MIF4GD SP100 ARF4 ANKZF1
CCDC51 PPID USP33 CHRAC1 CCDC124 TTC9C MEMO1 COPE AVL9 PPM1G TLK2 PDAP1 CMTR2 VDAC1 CCT5 SLC16A7 EMC4 MRPS10 DPAGT1 XRCC4 ZC3H15 RABGGTA RPL12 CMTR1 GALE
NDC1 TRAFD1 PTGES3 PSMD11 CAMSAP1 LRBA APOBEC3H FUT8 DRG1 ATRIP C1QBP RPS14 SUGT1 SLC4A1AP SURF4 PAIP1 SHMT1 FRA10AC1 USP15 EIF4E GALNT1 EXOSC8 GPN1 RTN4 GLMN
EEF1D UBA5 TIMELESS SNX5 XRN1 LAMP2 EIF2B3 CMC2 HSPA4 SETD3 TTC1 ORC2 CKAP5 RPS15 ANKRD28 GTF2F1 ATG4B HAUS4 HEATR3 DTX3L CLPP IPO9 ABCB11 LAP3 MRPS11
RPL10A RPS3 HSD17B4 STIP1 RANBP1 DHX15 COG5 DDB2 MYH10 SRP19 GNG5B GEMIN8 USP14 RNF20 ELP1 TNIP1 RAB5A GAN RAB3GAP1 RPL18A PSMD7 CD81 ZYG11B ACTN3 WBP2
UMPS DYM TTC33 RRAS2 FTSJ1 NSMCE1 UAP1 ATP2C1 ENO3 NAA20 EIF2B2 USP10 DYNLT1 UNC45A FAM91A1 HEATR6 MAP4 WDR77 ODR4 COPZ1 CLEC16A DDX19A RPS15A UBR2 PSMD6
MPHOSPH6 AP3M2 RACGAP1 SPAG5 NLE1 RPL32 AP3D1 REXO2 KIF22 AIMP1 RPS11 PSMG2 ARFGAP3 PUM1 RPS12 PUS3 KARS1 NAA10 NUP107 MNDA ANAPC4 EIF4E2 R3HDM1 MGME1 DAGLB
DNAJA2 ZNF217 CARM1 SNTB1 RRP8 SPG21 PAPSS1 KTI12 PHAX HAUS7 UBR7 AFTPH RPL30 LUZP1 PFDN6 STAT1 OSGEPL1 KLC1 LGALS3 PRMT5 EIF3F FBXO7 PA2G4 METTL13 TXN2
UPF3B HAUS8 ITGB1 SFXN1 PLAA NEDD1 VCP IFIT1 TRIM25 SEC24A PSMG4 SGTA ZFPL1 RER1 MRM3 QRSL1 NT5DC2 EZR EIF4H EIF2B1 PCM1 NUP54 NSMCE4A DHX29 PCK2
JMJD1C COPS7A FBXO22 GTF2E1 NTMT1 UEVLD NCEH1 EXOSC3 PPP4R1 ABCB8 NDUFAF2 PBK PSMC6 PSMD1 SPOCK2 MYG1 EXOSC2 WDR26 TMEM14DP KIF23 THOP1 APOBEC3D CCT4 AIMP2 VPS37A
MNAT1 BAG4 BST2 PSMC1 TBCE ETV6 METTL5 EIF3K COX15 EIF2D AASDHPPT ANKRD52 USP9Y ESPL1 CENPM IFIT1B PRPS2 PSMC4 MRPS30 HAUS5 UFSP2 STAU2 PPA1 TACO1 PFDN2
TEX264 GCN1 HIRIP3 GNE PRXL2A MMS19 GTF2E2 PMPCA FEN1 SAAL1 SBNO1 RPUSD2 TOP2A MTR ORC3 RSRC2 PSMD12 CDK9 CLIC1 HAUS6 GLRX3 SAP30 TUBB2A NT5C3A TBK1
UBE2Q1 YARS1 AACS SMS ARL2 COQ8B BUB1B NEDD9 MRPL18 DHX57 DCTD CCT3 LARP7 EIF2S1 TXNL1 VARS1 SNX9 GATB KIN RAB9A CDV3 PGAM4 STAT3 NASP PRDX1
TUT7 TARBP2 HACL1 RMDN1 RBBP7 STMN2 PARP9 CD2BP2 WBP4 EIF3L PPFIA1 MSH2 NAA35 RAB29 CNPY2 EIF4ENIF1 PSMD8 UROD MON1B CCDC6 BAG2 JPT1 PALLD CD9 LPCAT2
CDC45 TIMM17B APOBEC3B RPS17 YWHAH TRIM23 FXR1 EXOC6 ACAA1 EXOSC10 CACYBP KIF1B SNUPN PEX3 PDCD5 TRMT2A KIF11 GIPC1 TBCD ELP3 ARCN1 LRRC40 XPNPEP1 PGAM1 ATAD1
CROCC C2CD2L EIF3A IDH1 DLGAP5 NCAPG CDK1 ERO1A MOSPD2 RPL21 DNASE2 CCT6A ADI1 RAN STAT2 TTLL12 CIAO2B RPS2 PEA15 MED30 AAGAB GPKOW PSME4 TPD52 RPL38
UCHL5 RPS3A NUB1 SUGP2 SBDS HMGB3 SLAMF6 EMD ZNF706 CTH THG1L KCMF1 SYNCRIP SVIP SAR1B CEP55 RFC2 NPRL3 AHCY RAB1A GTF2F2 PPP6R3 UBE3C IFITM2 RALB
RAB11A GEMIN2 RPS4X HSPA14 PLK1 CPOX NUP58 PYHIN1 RAB39B OAS2 HNRNPLL CORO1C TXN PGM2L1 TUT1 MLKL SRGN MAP2K3 XPOT PPIL4 PSMC2 MRPL13 TMEM14EP TXNDC9 SPAG9
NT5DC1 DTYMK SPTLC2 NUDT4 KLHDC4 KIF2C KIFC1 CORO1B KATNA1 SP140 CCDC50 GOLIM4 TRIM27 NUP43 POLE3 TRIP10 CDYL UBE2M ALDOA HMMR RBMS1 PPP1R14B CDC16 GEMIN6 MFF
KNSTRN RPL31 NCKIPSD PGP PEX19 SCP2 CTNNA1 PREB RPL36 RTTN KIFBP OTUD6B PSMD3 NCAPH FNBP1L DUSP23 RPL27A RPS19 EARS2 RPL4 SDF2 BUD13 INPP1 LDHA IRF9
PPP2R2A LRSAM1 ZFC3H1 SORD STRAP PIH1D1 PKM CTU2 EMC8 ZNF622 PSMD13 TCP1 EIF3E PSMC5 KPNB1 CTR9 RPS28 BAG3 TNPO2 CCNB1 CFAP298 EIF2S2 PUM2 NUDT1 PMVK
YAF2 CSE1L SRA1 MOV10 PMS1 RFC3 WAC ATXN10 LAMA2 TUBB4B UBE2K S100A6 PHYHD1 MX1 MMAB PARP14 XPO1 INCENP NUP93 TUBAL3 PLD3 DIS3L2 CHAF1A PPP4R3B EIF3G
RHOC CIT DHX16 CCT2 TIGAR ASCC1 DDB1 ANAPC10 BIRC6 CIAO1 ZCCHC8 TUBB3 EIF3D MTRR RPL5 ABCE1 EPB41L2
